NIT1 (Saccharomyces cerevisiae): relations recorded in curated interaction databases

NIT1 interacts with CCR4 (BioGRID) [PMID 29158339].